Organism: Mus musculus
Source: miEAA, TransmiR Transcription factors precursor

microRNAs (88):
- mmu-mir-101c
- mmu-mir-103-1
- mmu-mir-12185
- mmu-mir-12188
- mmu-mir-12191
- mmu-mir-130a
- mmu-mir-182
- mmu-mir-1839
- mmu-mir-186
- mmu-mir-1893
- mmu-mir-1929
- mmu-mir-1945
- mmu-mir-1946b
- mmu-mir-1963
- mmu-mir-1967
- mmu-mir-1970b
- mmu-mir-26b
- mmu-mir-290a
- mmu-mir-291a
- mmu-mir-291b
- mmu-mir-292a
- mmu-mir-293
- mmu-mir-294
- mmu-mir-295
- mmu-mir-3061
- mmu-mir-3062
- mmu-mir-3063
- mmu-mir-3075
- mmu-mir-3094
- mmu-mir-30c-1
- mmu-mir-30e
- mmu-mir-3108
- mmu-mir-33
- mmu-mir-339
- mmu-mir-3473g
- mmu-mir-5122
- mmu-mir-5619
- mmu-mir-5620
- mmu-mir-6236
- mmu-mir-6352
- mmu-mir-6371
- mmu-mir-6405
- mmu-mir-6418
- mmu-mir-6540
- mmu-mir-6546
- mmu-mir-6769b
- mmu-mir-688
- mmu-mir-6898
- mmu-mir-6900
- mmu-mir-6905
- mmu-mir-6907
- mmu-mir-6921
- mmu-mir-6922
- mmu-mir-6927
- mmu-mir-6951
- mmu-mir-6952
- mmu-mir-6955
- mmu-mir-6958
- mmu-mir-697
- mmu-mir-6973a
- mmu-mir-6979
- mmu-mir-6984
- mmu-mir-6997
- mmu-mir-6998
- mmu-mir-7003
- mmu-mir-7005
- mmu-mir-701
- mmu-mir-7026
- mmu-mir-7035
- mmu-mir-7039
- mmu-mir-7054
- mmu-mir-7068
- mmu-mir-7073
- mmu-mir-7074
- mmu-mir-7075
- mmu-mir-7090
- mmu-mir-7219
- mmu-mir-7220
- mmu-mir-7237
- mmu-mir-762
- mmu-mir-7652
- mmu-mir-7658
- mmu-mir-7665
- mmu-mir-7687
- mmu-mir-7a-1
- mmu-mir-8092
- mmu-mir-8104
- mmu-mir-8120

microRNA set: Rad23b
